Disease: hyper IgE syndrome
Species: Homo sapiens
Database: Rat Genome Database disease ontology annotations
Description: A hyperimmunoglobulin syndrome that is characterized by eczema, distinct facial features, a tendency to experience bone fractures and recurrent bacterial infections of the skin and lungs.
Identifier: DOID:0080545
Synonyms: HIE Syndrome; HIE syndromes; Hyper-IgE Syndromes; Hyperimmunoglobulinemia E Syndrome; Hyperimmunoglobulinemia E Syndromes; hyperimmunoglobulin E recurrent infection syndrome
Parent terms: is a hyperimmunoglobulin syndrome; is a phagocyte bactericidal dysfunction
Child terms with annotated genes: hyper IgE recurrent infection syndrome 2 (1); autosomal recessive hyper-IgE syndrome 3 with recurrent infections (2); hyper IgE recurrent infection syndrome 4 (1); immunodeficiency 35 (1); autosomal dominant hyper-IgE syndrome 1 with recurrent infections (3); Hyper-IgE Recurrent Infection Syndrome 5 (1); Hyper-IgE Recurrent Infection Syndrome 6 (1)
Evidence codes: EXP inferred from experiment; IAGP association of genotype and phenotype

Genes annotated directly (5):
- DOCK8-AS1 (DOCK8 antisense RNA 1): IAGP from ClinVar PMID:25741868
- IFNG (interferon gamma): EXP from CTD PMID:16112032
- LOC130001435: IAGP from ClinVar PMID:25741868
- STAT3 (signal transducer and activator of transcription 3): EXP from CTD PMID:25038750; IAGP from ClinVar; IAGP from ClinVar PMID:17881745; 7 more
- DOCK8 (dedicator of cytokinesis 8): EXP from CTD; IAGP from ClinVar; IAGP from ClinVar PMID:14722525; 4 more

Further genes annotated to more specific terms (5):
IL6ST, IL6R, ZNF341, STAT6, TYK2
